BUTYROLACTONE I
Homo sapiens, Probes & Drugs

Targets (4):
- GAA (alpha glucosidase): biochemical pActivity 4.85
- MGAM (maltase-glucoamylase): biochemical pActivity 4.85
- MGAM2 (maltase-glucoamylase 2 (putative)): biochemical pActivity 4.85
- SI (sucrase-isomaltase): biochemical pActivity 4.85
